RS-127445
Homo sapiens, Probes & Drugs

Targets (8):
- GPR65 (G protein-coupled receptor 65): cellular pActivity 5.39
- HTR1B (5-hydroxytryptamine receptor 1B): biochemical pActivity 9.5
- HTR2A (5-hydroxytryptamine receptor 2A): antagonist; biochemical pActivity 6.0
- HTR2B (5-hydroxytryptamine receptor 2B): antagonist; biochemical pActivity 9.25; cellular pActivity 8.44
- HTR2C (5-hydroxytryptamine receptor 2C): antagonist; biochemical pActivity 6.3
- HTR3A (5-hydroxytryptamine receptor 3A): biochemical pActivity 6.0
- HTR5A (5-hydroxytryptamine receptor 5A): biochemical pActivity 6.0
- HTR6 (5-hydroxytryptamine receptor 6): biochemical pActivity 6.0
